# dystroglycan complex

Organism: Homo sapiens
Source: Harmonizome dataset GO Cellular Component Annotations 2025
Set type: cellular component
Association: gene-cellular component associations from curated gene annotations
Measurement: association by literature curation

A protein complex that includes alpha- and beta-dystroglycan, which are alternative products of the same gene; the laminin-binding component of the dystrophin-associated glycoprotein complex, providing a link between the subsarcolemmal cytoskeleton (in muscle cells) and the extracellular matrix. Alpha-dystroglycan is an extracellular protein binding to alpha-laminin and to beta-dystroglycan; beta-dystroglycan is a transmembrane protein which binds alpha-dystroglycan and dystrophin. (Gene Ontology, GO_0016011)

Genes (7):
- SGCZ (sarcoglycan zeta)
- SGCG (sarcoglycan gamma)
- SGCB (sarcoglycan beta)
- SGCA (sarcoglycan alpha)
- SGCD (sarcoglycan delta)
- DAG1 (dystroglycan 1)
- SGCE (sarcoglycan epsilon)

Link: http://amigo.geneontology.org/amigo/term/GO:0016011
